Organism: Bos taurus
Source: Gene Ontology annotations
Aspect: biological process
Evidence codes: IBA biological aspect of ancestor; IEA electronic annotation; ISS sequence or structural similarity

Genes annotated directly (4):
- CX3CR1 (C-X3-C motif chemokine receptor 1): involved in, ISS; IEA
- GPR183 (G protein-coupled receptor 183): involved in, ISS; IEA
- RIPK2 (receptor interacting serine/threonine kinase 2): involved in, ISS; IEA
- TXK (TXK tyrosine kinase): involved in, IBA; IEA

Genes annotated directly: involved in, IBA (43):
- A0A3Q1LPD3
- A0A3Q1LWR6
- A0A3Q1MNM9
- A0A3Q1MTG0
- A0A3Q1MVY9
- A0A3Q1N4T6
- BMX (BMX non-receptor tyrosine kinase)
- CTSH (cathepsin H)
- E1BHN1
- G3N0J5
- G5E5X1
- G5E681
- IFN-TAU (interferon-tau-like)
- IFN-tau-c1 (interferon tau c1)
- IFNAA (interferon alpha-A)
- IFNAB (interferon-alpha-B)
- IFNAC (IFN-alpha C)
- IFNAD (interferon-alpha-D)
- IFNAG (interferon alpha G)
- IFNAH (interferon alpha H)
- IFNB1 (interferon, beta 1, fibroblast)
- IFNB2
- IFNB3 (interferon, beta 3)
- IFNE (interferon epsilon)
- IFNG (interferon gamma)
- IFNK (interferon kappa)
- IFNT2 (interferon tau)
- IFNT3 (interferon tau-3)
- IFNW1 (interferon, omega 1)
- IL18R1 (interleukin 18 receptor 1)
- INFAF (interferon alpha F)
- LOC112445660 (interferon tau-1)
- LOC112447878 (interferon beta-3)
- LOC132345931 (interferon alpha-H-like)
- LOC523244 (interferon alpha-B-like)
- LOC523509 (interferon omega-1)
- LOC618947 (interferon alpha-B-like)
- LOC781948 (interferon omega-1)
- LOC783912 (interferon alpha-H)
- LOC784525 (interferon beta-2)
- P07348
- RAG1 (recombination activating 1)
- SYK (spleen associated tyrosine kinase)

Genes annotated directly: involved in, IEA (5):
NFKBIZ, TNFRSF21, TNFRSF11A, CTSS, CD7

Further genes annotated to more specific terms (62):
A0A3Q1LKV0, A0A3Q1LPG0, A0A3Q1M3L6, A0A3Q1M667, ADAM17, AIRE, BATF, BCL6, C1QA, C1QB, C1S, C2, C3, C4A, C4BPA, C5, CARD9, CD19, CD40, CD46, CD70, CD81, CD8A, EMP2, EXOSC3,
FCER1G, FCGR1A, FCGR2A, FCGR2B, FCGR3A, G3MXG6, G3N148, G3N1H5, IL10, IL6, IRF4, JAG1, KLHL6, LOC104968484, LOC616002, LY9, MEF2C, MSH2, MTOR, MYO1G, NBN, NOTCH1, PHB1, PRF1, RNF168,
RNF8, SEMA4A, STAT3, STX11, STXBP2, TBX21, TGFB1, TMEM98, TRAF3IP2, VAMP8, ZBTB46, ZP3

GO term: adaptive immune response
An immune response mediated by cells expressing specific receptors for antigens produced through a somatic diversification process, and allowing for an enhanced secondary response to subsequent exposures to the same antigen (immunological memory).
Identifier: GO:0002250
Synonyms: acquired immune response; immune memory response
Parent terms: is a immune response
Child terms with annotated genes: adaptive immune response based on somatic recombination of immune receptors built from immunoglobulin superfamily domains (64); adaptive immune memory response (1)
